# TLE1 corepressor complex (MASH1 promoter-corepressor complex)

Organism: Homo sapiens
Source: Harmonizome dataset CORUM Protein Complexes
Set type: protein complex
Association: protein-protein complex associations from curated complexes
Measurement: association by literature curation

Genes (10):
ACTB HSPA4 MYH10 NONO NPM1 NUCLEOLIN PARP1 RAD50 TLE1 TOP2B

Link: http://mips.helmholtz-muenchen.de/genre/proj/corum/complexdetails.html?id=1729
